# positive regulation of anion channel activity

Organism: Arabidopsis thaliana
Source: Gene Ontology annotations
Aspect: biological process
Evidence codes: IMP mutant phenotype

Any process that activates or increases the frequency, rate or extent of anion channel activity.

Genes annotated directly (1):
- CRY1 (cryptochrome 1): involved in, IMP PMID:9765547

Identifier: GO:1901529
Synonyms: up regulation of anion channel activity; up-regulation of anion channel activity; upregulation of anion channel activity
Parent terms: is a positive regulation of ion transmembrane transporter activity; is a positive regulation of anion transmembrane transport
